Organism: Homo sapiens
Source: Harmonizome dataset HMDB Metabolites of Enzymes
Set type: metabolite
Association: protein-metabolite associations by manual literature curation
Measurement: association by literature curation

Genes (77):
ATP10B PLA2G2E CHKA LYPLA1 ATP8B2 PITPNM2 LRAT PEBP4 ATP11C LYPLA2 PLA2G4E PEMT PLSCR1 BDH1 PNPLA6 LCAT CHPT1 PLA2G4F PLA2G6 PLA2G3 SCGB1A1 PLSCR3 PCTP ATP11B MOGAT2
PITPNB ATP10A PITPNM3 CLC PLD6 PLCD3 SGMS1 ATP8B1 PCYT1A PLD3 PLA2G2F PLSCR2 PLB1 PLA2G12B ATP8B3 PLTP PEBP1 PLD1 CEPT1 PLA2G2A LPCAT1 PITPNA PLA2G4A PLA2G12A ATP11A
PLA2G4B PLA2G4D PLA2G15 APOA5 PLA2G2C ATP8A1 PCYT1B PTDSS1 ABCB4 PLD4 PLSCR5 PLA2G5 PLA2G2D PITPNM1 SGMS2 LPCAT2 PLSCR4 ATP8A2 ATP9A PLA2G1B ATP10D ATP8B4 LPCAT3 PLD2 PLA2G10
PLA2G4C ARFGAP1

Gene set: PC(15:0/18:3(9Z,12Z,15Z))
Link: http://www.hmdb.ca/metabolites/HMDB07942
